suboptic nucleus
Mus musculus, Enrichr library Allen Brain Atlas

Set type: genes expressed above or below the brain average in a brain structure
Resource: http://www.brain-map.org/

Up-regulated or higher (301):
Itgal, Wnt6, Abcg2, Ahnak, Tmem186, Slamf7, Ung, Accs, Pkhd1, Cln3, Gpr3, Cd3g, Fcgr2b, Haus4, Prnd, Mycbp, Gcnt1, Tmc6, Tnk1, C12ORF56, Mapk12, Ralgps2, Cisd2, Cav1, Irf1,
Bet1, C1ORF234, Edaradd, Klkb1, Tmem219, Rtkn2, Hemgn, Spz1, Cmtm3, Fasl, Slc17a2, Zscan10, Cyp1b1, Lman1l, Pm20d2, Pard6g, Slc38a11, Angpt1, Ube2t, Serping1, Tmem38b, Cyp26a1, Eaf2, Fank1, Prss33,
Fzd6, N4bp2l1, OR3A3, Mcat, Ifitm3, Gmds, Aldh1l2, Mettl21a, Adamts18, Erlin2, Tslp, Brd3, Nr5a1, Marco, Il2rg, Pdik1l, Igf2bp1, Cpa1, Pgr, Hoxd10, Rgs3, Tmprss11d, Zfp263, Castor1, Cideb,
Slc4a1, Tmem125, Rsu1, Rbpms, Gk2, Tas1r2, Pah, Emp3, Or56a4, Btn1a1, Unc119, Adat2, Apoc4, Plekha8, Pcdhb2, Chpt1, Dnase2a, Grap2, Mrps11, Rbbp9, Fastkd5, Mbnl3, Arg1, Myo1f, Trim50,
Col5a2, Galm, Wdr72, Ifit1bl2, Nme8, Tmem220, Pola1, Pigb, Cxcl13, Or4k1, Miox, Il13ra1, G3bp1, Tmem239, Foxj3, Appbp2, Fam53a, Tex28, Snx11, Fars2, Oxt, Clrn3, Cldn22, Bpifa2, Morn2,
Pdia2, Casp7, Zc3h8, Emcn, Wdsub1, F3, Bpifa1, Zan, Slc25a32, Bik, Cpn1, D2hgdh, Hck, Ube2q2, Acoxl, Slc5a2, Angel2, Ggt1, Cdk20, Slc47a1, Serp1, Fbxo32, Prr5, Matn1, Nanog,
Rnps1, Akr1b10, Mfsd6l, Ciao3, Gpc6, Plscr4, Nlrx1, Dpyd, Or4b1, Mpo, Ntsr2, Mcm4, Cwc15, Rbpms2, C16ORF96, Mlana, Slamf9, Shroom1, Alox12b, Phf23, Hyal1, Nek5, Lox, Kbtbd12, Jag1,
Oxnad1, Garin1b, Xrcc4, Pdzk1ip1, Dnajc16, Cldn7, Cd320, Gnat2, Prkg2, Ncf4, Actn2, Spata16, Baiap2l2, Lgals2, Polr2c, Ccs, Meltf, Trpm1, Otor, Lsm2, Fgd6, Pcbd2, Actl7b, Tmem121, Elk4,
Neb, Pwp1, Insl5, Zfp354a, Socs2, Lat, Zfp518a, Taf6l, Trim28, Rfc4, Gp6, Atg7, Otp, Gpr156, Nipsnap3a, MAGEA11, Ap4m1, Sft2d2, Cetn3, Frg1, Fbxl12, Isg20, Fam47c, Adi1, CYP2C9,
Galr1, Gba1, Tmem161b, Kcnmb1, Bub1, Parvg, Prpf3, Cmtm8, Slc13a1, Lias, Ccdc182, Avp, Slc5a11, C7ORF34, Dusp19, Htr6, Riok1, Clec5a, Crp, Stat5b, Mgat1, Fezf1, Timm50, Myl12b, Ripk3,
Cd96, Atp6v0a4, Arl6, Batf3, Rassf1, Dhrs7c, Tmem179b, Vwa1, Vamp7, Vtn, DEFB116, Axl, Fcrl5, Avpr1a, Shd, Pcdhb14, Casp8, Mtmr10, C10ORF10, Hmg20b, ZNF627, Rnf138, Ano1, Dram2, Ces5a,
Cela1, Zdhhc4, Sntg2, Sesn2, Mageb16, Il17b, Xpc, Vma22, Sycp2, Ccnb1, Nadsyn1, Prmt6, Hsf2, C6ORF211, Abcc9, Nupr1, Stag1, Gpr62, Lrrc40, Fbxo8, Ern1, Ddx49, Gna15, Crabp2, Wbp4,
Kif18a

Down-regulated or lower (300):
Atp6v1c1, Septin3, C1ORF43, Apbb3, Ccdc92, Ogfod2, Abtb1, Hyou1, Sucla2, Psmb6, Unc80, Kctd20, Tulp1, Timm23, Sez6l2, Tsc22d1, Rnf214, Ap2a1, Ntaq1, Sack1d, Wdr43, Krt26, Ywhag, Zfp462, Paip2,
Tmod1, Dock9, Pank4, Atp5mc3, Ywhaz, Ipo9, Mbd3, Ak2, Cops3, Ywhaq, Usp36, Caskin1, Glod4, Selenom, Nob1, Smyd2, fh, Naxe, Slc35b4, Hspd1, Plekhm2, Zfp385b, Tmbim1, Elp1, Ube2o,
Cntnap4, Ccnt2, Eef1a1, Hsp90aa1, Gria4, Klhl4, Adrm1, Fbxo7, Ddx17, Ezh2, Acsl5, Penk, Rab1a, Pcyt2, Usp9x, Acy1, Slc25a3, Grem1, Aatk, Pfkm, C3ORF14, Tpst2, Ip6k1, Arhgap44, Cct5,
Cadm4, St3gal3, Med19, St3gal5, Uqcrfs1, Ccpg1, Ppp1r18, Snapc4, Gtf2f1, Psmc1, Zfp609, Nat8l, Vps36, Ercc1, Atp5f1a, Plekha5, Teddm1a, Slc25a36, Cdk16, Tubb3, Cd34, Grb14, C6ORF136, Amd1, Tmem98,
App, Slc4a3, Tpi1, Dnm1, Pgk1, Rnf34, Med28, Htatsf1, Cct3, Zdhhc5, Cel, Gpatch8, Sugt1, Pygo1, Spop, Pdss1, Tbcd, H1f0, Cby1, Gde1, C5ORF51, Dcaf11, Lmo4, Polr2a, Adgrg1,
Tlk2, Tmem25, ZNF358, Tcf25, Cwc22, Scn8a, KIAA1467, Supv3l1, Akr1e1, Ggnbp2, Idh3a, Lzts2, Eif2ak2, Csde1, Ptchd1, Sgo2a, Ola1, Dusp11, Tmem127, Rbm45, Ndrg4, Polb, Gng3, Pip4k2c, Atp5mk,
Tpr, Mapre3, Fgf14, Phax, Irx1, Rad23b, Prepl, Grsf1, Epas1, Rbm3, Cct2, Gak, Sdhb, Eif3d, Surf1, Spag9, Mrpl13, Nup93, Zranb1, Acsl3, C3ORF67, Vcp, Trappc3, Snx14, Arhgef3,
ZNF398, Brsk1, Zfp639, Kcna2, Slc25a27, Clpp, Rab6b, Rab11b, Dync1li2, Trappc8, Kcnk9, Mrfap1, Rpgrip1, Malt1, Iqcb1, Peg3, Ric8a, Hsd17b11, Park7, Nmnat2, Dctn3, Plxnb3, Septin10, RNF113A, Tll2,
Sbds, C5ORF49, Srxn1, Pdha1, Ctbp1, Rcbtb1, Ppp1r1b, Lars1, Rnf6, Frmd4a, ZNF23, C6ORF222, Mrpl58, Opcml, Cdc16, Chat, Lin52, Ankrd52, Ptpn9, Dazap2, Pacc1, Zfp91, Gpat4, Prep, Atg3,
Ptgfrn, Tob1, Zwint, Mtch1, Creld1, Smpd1, Cplx1, Kifc2, Ubl3, Asb13, Ywhah, Cox6a1, Taf15, Fxr1, C11ORF95, KIAA0100, Kansl2, Pdap1, Snapc3, Mdga1, Pdzd7, Txndc16, Pex16, Enpp5, Cox5a,
Nipsnap1, Nfe2l1, Scrn1, Nme2, Slc35d3, Klhl17, Tk2, Glrb, Sik2, Tmem59, Snrk, Ppp5c, Mrps18a, Smchd1, Ccdc159, Mea1, Cacnb2, C5ORF34, Mtmr7, Osbp, Atp6v1d, Pisd, Rbm5, Lonp1, Selenow,
Cd207, Kdm1a, Wdfy3, Psmc2, Plbd2, Mrtfb, Acot13, Sncb, Slc35f3, Got1, Rab3gap2, Igfbpl1, Mpi, Klhl22, Aars1, Gas6, Sin3b, Arl3, Gigyf1, Ocln, Xrn2, Ttyh3, Usp7, Aplp2, Eef2
